# PMC2464594__F4

Organism: Homo sapiens
Source: Harmonizome dataset PFOCR Pathway Figure Associations 2024
Set type: pathway
Association: protein-pathway associations extracted from figures in published literature
Measurement: association by literature curation

Oct-4 Targets in the Wnt Signalling Pathway (Pathway Figure Optical Character Recognition, )

Genes (13):
SIAH1, PROC, LRP6, CUL1, MYC, SKP1, PPARG, GSK3B, RBX1, NLK, CER1, LRP5, APC

Study: PMC2464594
Link: https://pfocr.wikipathways.org/figures/PMC2464594__F4.html
